Gene list: PMC9279158-41588 2022 1100 MOESM3 ESM.xlsx-Supplementary Table 6-CP MYC TARGETS MYC
Species: Homo sapiens
Database: Enrichr library Rummagene transcription factors
Study: PMC9279158
Set type: gene sets mined from supplementary tables of open-access papers
Resource: https://rummagene.com/

Genes (47):
- BIRC5 (baculoviral IAP repeat containing 5)
- BMI1 (BMI1 proto-oncogene, polycomb ring finger)
- CAD (carbamoyl-phosphate synthetase 2, aspartate transcarbamylase, and dihydroorotase)
- CCNB1 (cyclin B1)
- CCND2 (cyclin D2)
- CDC25A (cell division cycle 25A)
- CDCA7 (cell division cycle associated 7)
- CDK4 (cyclin dependent kinase 4)
- COMMD3-BMI1 (COMMD3-BMI1 readthrough)
- CREBBP (CREB binding lysine acetyltransferase)
- DDX18 (DEAD-box helicase 18)
- E2F3 (E2F transcription factor 3)
- EIF2S1 (eukaryotic translation initiation factor 2 subunit alpha)
- EIF4E (eukaryotic translation initiation factor 4E)
- FOSL1 (FOS like 1, AP-1 transcription factor subunit)
- GPAM (glycerol-3-phosphate acyltransferase, mitochondrial)
- HMGA1 (high mobility group AT-hook 1)
- HUWE1 (HECT, UBA and WWE domain containing E3 ubiquitin protein ligase 1)
- ID2 (inhibitor of DNA binding 2)
- KAT2A (lysine acetyltransferase 2A)
- KAT5 (lysine acetyltransferase 5)
- LDHA (lactate dehydrogenase A)
- NBN (nibrin)
- NDUFAF2 (NADH:ubiquinone oxidoreductase complex assembly factor 2)
- NME1 (NME/NM23 nucleoside diphosphate kinase 1)
- NME1-NME2 (NME1-NME2 readthrough)
- NME2 (NME/NM23 nucleoside diphosphate kinase 2)
- NME2P1 (NME2 pseudogene 1)
- NPM1 (nucleophosmin 1)
- NUCLEOLIN (nucleolin multifunctional protein)
- PDCD10 (programmed cell death 10)
- PEG10 (paternally expressed 10)
- PFKM (phosphofructokinase, muscle)
- PIM1 (Pim-1 proto-oncogene, serine/threonine kinase)
- PMAIP1 (phorbol-12-myristate-13-acetate-induced protein 1)
- RUVBL1 (RuvB like AAA ATPase 1)
- RUVBL2 (RuvB like AAA ATPase 2)
- SERPINI1 (serpin family I member 1)
- SLC2A1 (solute carrier family 2 member 1)
- SNAI1 (snail family transcriptional repressor 1)
- SUPT3H (SPT3 homolog, SAGA and STAGA complex component)
- SUPT7L (SPT7 like, STAGA complex subunit gamma)
- TAF10 (TATA-box binding protein associated factor 10)
- TAF12 (TATA-box binding protein associated factor 12)
- TAF4B (TATA-box binding protein associated factor 4b)
- TAF9 (TATA-box binding protein associated factor 9)
- TRRAP (transformation/transcription domain associated protein)
